# ESCRT-III complex

Organism: Homo sapiens
Source: Harmonizome dataset CORUM Protein Complexes
Set type: protein complex
Association: protein-protein complex associations from curated complexes
Measurement: association by literature curation

An endosomal sorting complex required for transport. Consists of two soluble subcomplexes of highly charged coiled-coil proteins and is required for sorting and/or concentration of multivesicular body (MVB) cargoes. (Gene Ontology, GO_0000815)

Genes (10):
- CHMP5 (charged multivesicular body protein 5)
- CHMP3 (charged multivesicular body protein 3)
- CHMP4C (charged multivesicular body protein 4C)
- CHMP1A (charged multivesicular body protein 1A)
- CHMP4A (charged multivesicular body protein 4A)
- CHMP1B (charged multivesicular body protein 1B)
- CHMP4B (charged multivesicular body protein 4B)
- CHMP2B (charged multivesicular body protein 2B)
- CHMP2A (charged multivesicular body protein 2A)
- CHMP6 (charged multivesicular body protein 6)

Link: http://mips.helmholtz-muenchen.de/genre/proj/corum/complexdetails.html?id=1186
